Organism: Homo sapiens
Source: Harmonizome dataset GeneSigDB Published Gene Signatures
Set type: PubMedID
Association: gene-PubMedID associations by PubMedID of publication reporting gene signature
Measurement: association by data aggregation

Genes (19):
- ABLIM1 (actin binding LIM protein 1)
- ANXA3 (annexin A3)
- CNR2 (cannabinoid receptor 2)
- EMP1 (epithelial membrane protein 1)
- FGFBP1 (fibroblast growth factor binding protein 1)
- FLOT1 (flotillin 1)
- H2BC21 (H2B clustered histone 21)
- HOXA4 (homeobox A4)
- ICAM2 (intercellular adhesion molecule 2)
- KRT14 (keratin 14)
- LAMA3 (laminin subunit alpha 3)
- MT1F (metallothionein 1F)
- MYEOV (myeloma overexpressed)
- NGRN (neugrin, neurite outgrowth associated)
- PLK2 (polo like kinase 2)
- PLOD2 (procollagen-lysine,2-oxoglutarate 5-dioxygenase 2)
- TAGLN (transgelin)
- TERF1 (telomeric repeat binding factor 1)
- TLE1 (TLE family member 1, transcriptional corepressor)

Set: 16547493-Table1
Study: PMID:16547493
Link: http://genesigdb.org/genesigdb/signaturedetail.jsp?signatureId=16547493-Table1
